Structure: dorsal caudal thalamic nucleus
Species: Danio rerio
Database: Alliance of Genome Resources curated wild-type expression
Description: Diencephalic nucleus which is located in the caudal portion of the dorsal thalamus, dorsal to the central caudal thalamic nucleus.
Identifier: ZFA:0000647
Synonyms: dorsal posterior thalamic nucleus; nucleus dorsalis posterior thalami
Parent terms: is a diencephalic nucleus; part of dorsal thalamus
Aspect: zebrafish anatomy

Genes expressed here (9):
- cdh23 (cadherin related 23): (Juvenile:Days 30-44, RNA in situ) PMID:22977299
- hrh3 (histamine receptor H3): (Adult, RNA in situ) PMID:32743878
- mtnr1ba (melatonin receptor type 1Ba): (Adult, RNA in situ) PMID:19966231
- mtnr1bb (melatonin receptor 1Bb): (Adult, RNA in situ) PMID:19966231
- nos1 (nitric oxide synthase 1 (neuronal)): (Adult, RNA in situ) PMID:28951000
- pcdh17 (protocadherin 17): (Adult, RNA in situ) PMID:25612302
- pcdh19 (protocadherin 19): (Adult, RNA in situ) PMID:25612302
- prok2 (prokineticin 2): (Adult, RNA in situ) PMID:20102264
- ucp2 (uncoupling protein 2): (Adult, RNA in situ) PMID:21464954
